Organism: Macaca mulatta
Source: Gene Ontology annotations
Aspect: molecular function
Evidence codes: IBA biological aspect of ancestor; IEA electronic annotation

Genes annotated directly (1):
- PIKFYVE (phosphoinositide kinase, FYVE-type zinc finger containing): enables, IEA; IBA

GO term: 1-phosphatidylinositol-3-phosphate 5-kinase activity
Catalysis of the reaction: a 1-phosphatidyl-1D-myo-inositol 3-phosphate + ATP = a 1-phosphatidyl-1D-myo-inositol 3,5-bisphosphate + ADP + H+.
Identifier: GO:0000285
Synonyms: phosphatidylinositol-3-phosphate 5-kinase activity
Parent terms: is a phosphatidylinositol kinase activity
